PMC3058199__F6
Homo sapiens, Harmonizome dataset PFOCR Pathway Figure Associations 2023

Noonan syndrome and clinically related disorders (Pathway Figure Optical Character Recognition, )

Study: PMC3058199
Link: https://pfocr.wikipathways.org/figures/PMC3058199__F6.html
Set type: pathway

Genes (14):
- CS (citrate synthase)
- KRAS (KRas proto-oncogene, GTPase)
- LSS (lanosterol synthase)
- SOS1 (SOS Ras/Rac guanine nucleotide exchange factor 1)
- SPRED1 (sprouty related EVH1 domain containing 1)
- HRAS (HRas proto-oncogene, GTPase)
- NF1 (neurofibromin 1)
- PTPN11 (protein tyrosine phosphatase non-receptor type 11)
- CBL (Cbl proto-oncogene)
- BRAF (B-Raf proto-oncogene, serine/threonine kinase)
- NRAS (NRAS proto-oncogene, GTPase)
- RAF1 (Raf-1 proto-oncogene, serine/threonine kinase)
- SHOC2 (SHOC2 leucine rich repeat scaffold protein)
- GRB2 (growth factor receptor bound protein 2)
